PPP1R3B
Homo sapiens, miEAA, NPInter mature

microRNAs (27):
- hsa-miR-373-3p
- hsa-miR-519b-3p
- hsa-miR-17-3p
- hsa-miR-20a-3p
- hsa-miR-519c-3p
- hsa-miR-106b-3p
- hsa-miR-495-3p
- hsa-miR-205-3p
- hsa-miR-20b-3p
- hsa-miR-519a-3p
- hsa-miR-106a-3p
- hsa-miR-93-3p
- hsa-miR-520e-3p
- hsa-miR-3140-3p
- hsa-miR-519d-3p
- hsa-miR-520b-3p
- hsa-miR-21-3p
- hsa-miR-526b-3p
- hsa-miR-3133
- hsa-miR-520f-3p
- hsa-miR-155-3p
- hsa-miR-3121-3p
- hsa-miR-520c-3p
- hsa-miR-1290
- hsa-miR-548d-3p
- hsa-miR-139-3p
- hsa-miR-1184
